# imaginal disc-derived wing vein specification

Organism: Drosophila melanogaster
Source: Gene Ontology annotations
Aspect: biological process
Evidence codes: IEA electronic annotation; IGI genetic interaction; IMP mutant phenotype

The regionalization process in which the area of a imaginal disc-derived wing that will form a wing vein is specified.

Genes annotated directly (53):
- aos (argos): involved in, IMP PMID:16308331
- ara (araucan): involved in, IGI with rho PMID:8620542; IGI with caup PMID:8620542; IEA
- ash2 (absent, small, or homeotic discs 2): involved in, IGI with kni PMID:15371308; IGI with net PMID:15371308; IGI with bs PMID:15371308; IMP PMID:15371308
- Atx-1 (Ataxin 1): involved in, IMP PMID:16122429
- brm (brahma): involved in, IMP PMID:15013794
- caup (caupolican): involved in, IGI with ara PMID:8620542; IEA
- cic (capicua): involved in, IMP PMID:17190598; IMP PMID:28278156
- cnk (connector enhancer of ksr): involved in, IMP PMID:23549788; IMP PMID:9814705
- corto (corto): involved in, IMP PMID:24204884
- cv-2 (crossveinless 2): involved in, IMP PMID:10952893
- cv-d (crossveinless d): involved in, IMP PMID:22573617
- Dd (Dullard): involved in, IMP PMID:21790556
- Dg (Dystroglycan): involved in, IMP PMID:18093579
- dpp (decapentaplegic): involved in, IMP PMID:11641216; IMP PMID:16643887
- Dys (Dystrophin): involved in, IMP PMID:18093579; IEA
- Egfr (Epidermal growth factor receptor): involved in, IMP PMID:10331978; IMP PMID:23549788
- EloA (Elongin A): involved in, IGI with corto PMID:24204884; IMP PMID:24204884
- EloB (Elongin B): involved in, IGI with corto PMID:24204884; IMP PMID:24204884
- EloC (Elongin C): involved in, IGI with corto PMID:24204884
- en (engrailed): involved in, IMP PMID:18199580
- fj (four-jointed): involved in, IMP PMID:11112323
- fuss (fussel): involved in, IMP PMID:22879948
- gbb (glass bottom boat): involved in, IMP PMID:11641216; IMP PMID:16643887
- GEFmeso (Guanine nucleotide exchange factor in mesoderm): involved in, IMP PMID:16581976
- grk (gurken): involved in, IMP PMID:11782411
- inv (invected): involved in, IMP PMID:18199580
- jing (jing): involved in, IMP PMID:16510782
- kn (knot): involved in, IMP PMID:12183378
- Lpin (Lipin): involved in, IMP PMID:21790556
- ltl (larval translucida): involved in, IMP PMID:21266407
- mirr (mirror): involved in, IEA
- Mkp3 (Mitogen-activated protein kinase phosphatase 3): involved in, IMP PMID:15704110
- mor (moira): involved in, IMP PMID:21146519
- msk (moleskin): involved in, IMP PMID:16308331
- N (Notch): involved in, IMP PMID:15452147
- net (net): involved in, IMP PMID:11023875
- nmo (nemo): involved in, IMP PMID:11231065
- Past1 (Putative Achaete Scute Target 1): involved in, IGI with H PMID:19174465
- Plzf (Promyelocytic leukemia zinc finger): involved in, IMP PMID:22544070
- Rabex-5 (Rabaptin-5-associated exchange factor for Rab5): involved in, IMP PMID:20655224
- Raf (Raf oncogene): involved in, IMP PMID:23549788
- Ras85D (Ras oncogene at 85D): involved in, IMP PMID:11861482; IMP PMID:23549788; IMP PMID:24348264
- Rbfox1 (RNA-binding Fox protein 1): involved in, IMP PMID:20226779
- rho (rhomboid): involved in, IMP PMID:10331978; IMP PMID:11023875; IMP PMID:16308331
- rl (rolled): involved in, IMP PMID:15704110; IMP PMID:23549788; IGI with Ras85D PMID:24348264
- S (Star): involved in, IMP PMID:10331978
- S6kII (Ribosomal protein S6 kinase II): involved in, IMP PMID:16763554
- sfl (sulfateless): involved in, IMP PMID:21147759
- Shc (SHC-adaptor protein): involved in, IMP PMID:10882065
- Snr1 (Snf5-related 1): involved in, IMP PMID:15013794; IMP PMID:21146519
- step (steppke): involved in, IMP PMID:23549788
- Su(var)3-3 (Suppressor of variegation 3-3): involved in, IMP PMID:21146519; IMP PMID:21205864
- tx (taxi): involved in, IMP PMID:21215259

Identifier: GO:0007474
Synonyms: wing vein specification
Parent terms: is a regionalization; part of imaginal disc-derived wing morphogenesis
